Organism: Caenorhabditis elegans
Source: WormBase anatomy annotations

Genes expressed here (1):
- egl-5 (Homeobox protein egl-5): WBPaper00003426; WBPaper00005923

Structure: V6R.ppp
post-embryonic cell of pedigree V6R.ppp
Identifier: WBbt:0007544
Parent terms: is a post-embryonic cell
